negative regulation of phosphorylation (GO:0042326)
Caenorhabditis elegans, WormEnrichr library Coexpression Predicted GO Biological Process 2018

Set type: genes predicted for the term from their co-expression with genes already linked to it

Genes (200):
ced-4 F49C12.11 acl-9 idi-1 rbm-22 arx-2 npp-7 dsbn-1 npp-18 hrpa-1 dao-5 taf-13 mut-16 otub-1 mif-3 his-74 brc-1 gtf-2H3 ekl-4 cap-1 crls-1 trpp-1 T13F2.2 ztf-8 arx-6
mex-5 rnp-1 unc-108 pbs-2 sap-49 C33A11.2 mvb-12 T20B12.7 rpb-9 vps-22 tbc-20 ced-9 mex-1 num-1 ippk-1 blos-4 xpo-2 mrg-1 rpt-5 nfyb-1 ooc-3 lcmt-1 strd-1 ubc-20 nyn-2
snr-1 cox-5A zer-1 acl-14 taf-10 mxl-1 rsp-4 rfc-3 pas-6 rsp-6 rbx-1 atf-7 rnp-8 mdt-8 sup-17 F52B11.2 nxt-1 ubc-13 chin-1 tram-1 Y74C10AL.2 dvc-1 dpy-30 unc-57 pigu-1
F25G6.8 F18H3.4 saps-1 fkb-2 xpo-1 atg-18 emg-1 lip-1 ced-2 chk-1 his-72 snb-1 hxk-1 tdpt-1 snpn-1 F01G4.6 cap-2 dpff-1 garr-1 arl-8 vps-37 sip-1 pas-1 rpn-7 cks-1
lin-54 snr-2 rpn-3 meg-2 let-92 tsen-34 vps-29 C01A2.4 inx-22 emr-1 pbs-1 ccz-1 wee-1.3 ubc-16 pos-1 emc-6 lin-45 prx-14 cfim-1 W09G3.8 fem-2 plin-1 F44E2.6 ubc-9 ssup-72
sam-4 swsn-1 let-70 slfl-5 par-5 cit-1.2 blos-2 Y82E9BR.14 snr-4 tpxl-1 prdx-2 sel-11 dscc-1 ensa-1 fsn-1 sgt-1 rab-8 cyb-2.1 mei-1 srdf-3 cutc-1 pfn-1 arv-1 tbp-1 cfap-20
daz-1 kin-19 gsp-2 wip-1 cdc-42 mag-1 trpp-5 Y57G11C.33 Y82E9BR.3 lsm-3 pig-1 fath-1 lgg-2 elof-1 josd-1 drap-1 ubh-2 nse-1 ulp-4 samp-1 atg-5 ced-10 mbk-2 vhl-1 rab-33
mdt-10 oma-1 rnf-5 rab-5 rpt-1 atp-3 asd-1 cni-1 pmlr-1 kin-10 mafr-1 ran-1 spcs-2 gtf-2H2C pph-6 frh-1 act-2 puf-6 pqn-51 cpsf-4 plpp-1.1 sao-1 bath-41 ccf-1 cki-2
